# senp3

Organism: Homo sapiens
Source: Harmonizome dataset GeneRIF Biological Term Annotations
Set type: biological term
Association: gene-biological term associations from literature-supported statements describing functions of genes
Measurement: association by literature curation

SUMO1/sentrin/SMT3 specific peptidase 3. The reversible posttranslational modification of proteins by the addition of small ubiquitin-like SUMO proteins (see SUMO1; MIM 601912) is required for numerous biologic processes. SUMO-specific proteases, such as SENP3, are responsible for the initial processing of SUMO precursors to generate a C-terminal diglycine motif required for the conjugation reaction. They also have isopeptidase activity for the removal of SUMO from high molecular mass SUMO conjugates (Di Bacco et al., 2006 [PubMed 16738315]).[supplied by OMIM, Jun 2009] (NCBI Entrez Gene Database, 26168)

Genes (18):
LAS1L, HIF1A, STUB1, MTOR, NPM1, SENP5, ELK1, SUMO2, RANBP2, EP300, SENP3, HSP90AA1, SUMO1, CDCA8, SUMO3, DNM1L, SENP1, SENP2
